Organism: Homo sapiens
Source: miEAA, miRPathDB GO Biological process mature

microRNAs (1):
hsa-miR-206

microRNA set: positive regulation of behavior
